# neural crest cell migration involved in heart formation

Organism: Rattus norvegicus
Source: Gene Ontology annotations
Aspect: biological process
Evidence codes: IEA electronic annotation; ISO sequence orthology

The characteristic movement of a cell from the dorsal ridge of the neural tube towards the heart and that contributes to heart formation.

Genes annotated directly (1):
- Folr1 (folate receptor alpha): involved in, IEA; ISO

Identifier: GO:0003147
Parent terms: is a neural crest cell migration; is a cell migration involved in heart formation; part of cardiac neural crest cell development involved in heart development
